# MYO1C

Organism: Homo sapiens
Source: Harmonizome dataset Pathway Commons Protein-Protein Interactions
Set type: interacting protein
Association: protein-protein associations from low-throughput or high-throughput protein-protein interaction data
Measurement: association by data aggregation

myosin IC. This gene encodes a member of the unconventional myosin protein family, which are actin-based molecular motors. The protein is found in the cytoplasm, and one isoform with a unique N-terminus is also found in the nucleus. The nuclear isoform associates with RNA polymerase I and II and functions in transcription initiation. The mouse ortholog of this protein also functions in intracellular vesicle transport to the plasma membrane. Multiple transcript variants encoding different isoforms have been found for this gene. The related gene myosin IE has been referred to as myosin IC in the literature, but it is a distinct locus on chromosome 19. [provided by RefSeq, Jul 2008] (NCBI Entrez Gene Database, 4641)

Genes (1411):
ABCE1 ABLIM1 ABLIM3 ACACA ACAD11 ACADM ACADS ACLY ACSL4 ACSL5 ACSM2B ACSS2 ACTA1 ACTA2 ACTB ACTBL2 ACTC1 ACTG1 ACTG2 ACTN1 ACTN3 ACTN4 ACTR1B ACTR2 ACTR3
ADAR ADD3 ADGRF5 AFDN AFG3L2 AGPAT5 AGR2 AHCTF1 AHCYL1 AHCYL2 AHNAK AIFM1 AIMP1 AKAP8 AKAP9 ALB ALDH8A1 ALDOA ALG3 ALKBH7 ALPI ALYREF ANAPC5 ANGPT2 ANKAR
ANKFY1 ANPEP ANXA11 ANXA2 ANXA6 ANXA7 AP1B1 AP1G2 AP2A1 AP2A2 AP2B1 AP2M1 AP2S1 AP3B1 AP3B2 AP3D1 AP3S1 APBA2 APLP1 ARCN1 ARF1 ARFGEF2 ARHGAP1 ARHGAP17 ARHGAP21
ARHGAP32 ARHGDIB ARHGEF11 ARHGEF12 ARHGEF6 ARHGEF7 ARPC1A ARPC2 ARPC3 ARPC4 ARPC5 ARPC5L ARR3 ARRB1 ARRB2 ARSB ASAH1 ASB2 ASPH ASPRV1 ATAD3A ATAD3B ATG2A ATG7 ATP1A1
ATP2A2 ATP5F1A ATP5F1B ATP5PO ATP6AP2 ATP6V1B2 ATP6V1G2 ATP6V1H ATP9A BABAM2 BACH2 BAG6 BAIAP2L1 BASP1 BAZ1A BAZ1B BCLAF1 BICD1 BOLA2 BPNT1 BRD8 BRI3BP BSN BUD13 BZW1
BZW2 C11orf58 C1QBP C2CD5 CAB39 CAD CALB1 CALCOCO2 CALD1 CALM1 CALML3 CALML5 CALR CALU CAMK2D CAMK2G CAND1 CAPG CAPN1 CAPRIN1 CAPZA1 CAPZA2 CAPZB CASP3 CBL
CBLB CBR1 CBS CCAR1 CCDC106 CCDC22 CCDC9 CCM2L CCT3 CCT5 CCT6A CD59 CD9 CDC16 CDC5L CDIPT CDK13 CDK2 CDK3 CDK4 CDK7 CDSN CEBPZ CENPF CEP170
CEP290 CES2 CFL1 CFL2 CGN CHD4 CHM CHUK CIAO1 CILK1 CKAP5 CKB CKM CKMT1A CLASP1 CLASP2 CLCF1 CLIC1 CLNS1A CLTA CLTB CLTC CLTCL1 CNN1 CNP
CNTNAP2 CNTRL COASY COG1 COG4 COG6 COIL COPA COPB1 COPB2 COPE COPG1 COPG2 COPRS COPS2 COPS3 COPS4 COPS5 COPS6 COPS7A COPS7B COPS8 COPZ1 COQ8A CORO1B
CORO1C COX6C CPLX1 CPNE1 CPNE8 CPSF6 CPT1A CRISPLD2 CRK CSE1L CSK CSN2 CSNK1A1L CSNK2A1 CTNNA1 CTNNB1 CTNND1 CTPS1 CTTN CUL2 CUL3 CUL4A CUL5 CWC15 CWC27
CYFIP1 CYFIP2 DAPK3 DBN1 DCAF1 DCD DCTN2 DDAH1 DDB1 DDX1 DDX17 DDX18 DDX21 DDX27 DDX39A DDX39B DDX3X DDX3Y DDX41 DDX5 DDX50 DDX51 DDX54 DDX6 DECR1
DEK DGKE DGKG DGKH DGKZ DHCR7 DHRS2 DHX15 DHX16 DHX30 DHX33 DHX9 DIAPH1 DIS3 DKC1 DLD DLGAP4 DLST DMD DNAAF5 DNAH2 DNAH3 DNAJA1 DNAJA2 DNAJA3
DNAJB11 DNAJB6 DNM1 DNM2 DNTTIP1 DOCK8 DOK6 DPM3 DPY30 DPYSL2 DRC4 DRG1 DSC1 DSG1 DSP DST DSTN DTD1 DTX3L DTYMK DUT DYNC1H1 DYNLL1 DYRK1B E2F3
ECH1 ECI2 ECPAS EDC4 EEF1A1 EEF1A1P5 EEF1A2 EEF1G EEF2 EFHD2 EFTUD2 EGFR EHD1 EIF2A EIF2AK4 EIF3C EIF3E EIF3I EIF3L EIF4A1 EIF4A2 EIF4A3 EIF4B EIF4G1 EIF4G3
EIF5A EIF5A2 EIF5AL1 ELMO1 ELP1 EMD ENO1 ENO3 ENOX2 EP400 EPB41L2 EPB41L3 EPB41L5 EPPK1 EPS15L1 ERC2 ERCC1 ERCC4 ERH ESR1 ESR2 ESYT1 EVI5 EWSR1 EXOC1
EXOC4 EXOSC10 EXOSC4 EXOSC9 EZR F7 FABP5 FAM120A FANCD2 FANCI FAR1 FARSA FASN FBL FBXO2 FBXO25 FECH FH FIG4 FIP1L1 FLG FLG2 FLII FLNA FLNB
FLNC FMR1 FNTB FSCN1 FTSJ3 FUBP1 FUS FXR2 FYCO1 G3BP1 G3BP2 G6PD GAPDH GCC2 GDI1 GDI2 GEMIN2 GEMIN4 GFAP GFPT1 GIGYF1 GIPC1 GLMN GLYR1 GMFB
GNAI1 GNB1 GNB2 GNB3 GNB4 GNE GNL2 GNL3 GOLGA2 GOLGA3 GOLGA4 GPA33 GPAM GPC4 GPD2 GPN1 GPT2 GRB10 GRB2 GRK5 GRWD1 GSN GSPT1 GSTM1 GSTM3
GSTP1 GTF2I GTF3C1 GTF3C2 GTF3C3 GTF3C4 GTF3C5 GTPBP2 GTPBP4 GUK1 H1-1 H1-10 H1-2 H1-6 H2AC13 H2AC19 H2AC21 H2AX H2BC12L H2BC17 H2BC3 H2BC9 H3C2 H4C6 HACD3
HADHA HADHB HBA2 HCFC1 HCFC2 HDAC1 HDAC2 HDLBP HEATR4 HELLS HERC2 HIRIP3 HK1 HLTF HMGB1 HNRNPA0 HNRNPA1 HNRNPA1L2 HNRNPA2B1 HNRNPA3 HNRNPAB HNRNPC HNRNPCL1 HNRNPD HNRNPF
HNRNPH1 HNRNPH2 HNRNPH3 HNRNPK HNRNPL HNRNPM HNRNPR HNRNPU HNRNPUL1 HP HP1BP3 HR HRNR HSP90AA1 HSP90AB1 HSPA1B HSPA1L HSPA5 HSPA6 HSPA7 HSPA8 HSPA9 HSPB1 HSPD1 HTATSF1
HTRA1 HUWE1 IGF2BP1 IGHA1 IGHG1 IGHM IGKC IGKV1-5 IGLC1 IKBKG ILF2 ILF3 IMMT IMPA1 IMPDH2 INA INTS1 INTS3 INTS5 INTS6 IPO4 IPO5 IPO7 IQCB1 IQGAP1
IQGAP2 IQGAP3 IQSEC1 IRS4 ITGA11 ITGB1 ITPR3 JCAD JUP KANK2 KAT2A KATNAL2 KCNAB1 KCTD3 KDM1A KDR KEAP1 KHDRBS1 KHSRP KIF1B KIF1C KIF2A KIF2C KIF3A KIF5B
KLC4 KNTC1 KPNA1 KPNA3 KPNA4 KPNB1 KRI1 KRT1 KRT14 KRT17 KRT18 KRT4 KRT7 KRT8 KRT9 KTN1 L3MBTL3 LACTB LAD1 LAMB1 LAP3 LARP1 LARP4 LARP7 LAS1L
LASP1 LBR LDHA LDHAL6A LDHB LEO1 LGALS4 LGALS7B LIMA1 LMNA LMNB1 LMNB2 LMO7 LONP1 LOX LPCAT2 LRP11 LRPPRC LRRC1 LRRC47 LRRC59 LRRFIP2 LRRK2 LSR LTN1
LUC7L2 LUC7L3 LUZP1 LUZP2 LYAR LYN LZTS2 MAG MAGED1 MAGED2 MAP1B MAP3K1 MAP3K14 MAP3K3 MAP3K7 MAP7 MAP7D1 MAPK1 MAPK3 MAPK8 MAPKAPK2 MAPRE1 MARCKS MARVELD2 MATR3
MCM2 MCM3 MCM4 MCM6 MCM7 MDH1 MDH2 MED1 MED12 MED13 MED14 MED16 MED17 MED23 MED24 MED27 MED4 MIDEAS MIF MINPP1 MIOS MKI67 MKLN1 MLLT1 MMS19
MOB1A MOGS MPRIP MROH1 MRPL16 MRPL44 MRPL45 MRPS15 MRPS2 MRPS21 MRPS22 MRPS27 MRPS31 MRPS5 MRPS9 MSH2 MSH5 MSH6 MSN MSR1 MTA2 MTDH MTHFD2 MVB12A MX1
MYBBP1A MYH1 MYH10 MYH11 MYH13 MYH14 MYH15 MYH2 MYH3 MYH4 MYH6 MYH7 MYH7B MYH8 MYH9 MYL1 MYL12A MYL12B MYL6 MYL6B MYLK2 MYO18A MYO1A MYO1B MYO1D
MYO1E MYO1F MYO3B MYO5A MYO6 MYOCD N4BP3 NAA10 NADSYN1 NAP1L1 NAT1 NAT10 NBPF8 NCAPD3 NCAPG NCBP1 NCCRP1 NCKAP1 NCLN NCOA3 NDUFB4 NDUFS1 NEBL NEDD4 NEFH
NEFM NEK6 NEURL4 NEXN NISCH NKRF NKTR NOC2L NOLC1 NOMO2 NONO NOP10 NOP2 NOP56 NOP58 NOTCH3 NPLOC4 NPM1 NRIP1 NSUN2 NTPCR NUCLEOLIN NUDT3 NUMA1 NUP107
NUP133 NUP153 NUP160 NUP188 NUP205 NUP50 NUP88 NUP93 NUP98 OLA1 OSBP OXCT1 OXSR1 P4HB PABPC1 PABPC1L PABPC3 PABPC4 PABPC5 PAFAH1B1 PAICS PAK5 PAN2 PARP1 PAWR
PBRM1 PCBP1 PCBP2 PCBP3 PCLO PCMT1 PCNA PCP4 PCP4L1 PDCD6 PDE4D PDIA3 PDLIM7 PDXK PEA15 PEBP1 PELP1 PES1 PFDN2 PFKFB2 PFKFB3 PFKL PFKM PFKP PFN1
PGAM1 PGAM2 PGAM4 PGAM5 PGAP1 PGD PGK1 PGM3 PHB1 PHGDH PHKA2 PHLDA3 PHLDB2 PIK3C2A PIK3CA PIK3CB PIK3R1 PIK3R2 PIK3R3 PIK3R4 PIP PIP4K2C PKM PKP2 PKP3
PLA1A PLA2G4A PLCD3 PLEC PLEK2 PLEKHA7 PLIN3 PLK1 PLS1 PLS3 PMM1 POF1B POLD1 POLDIP3 POLG POLR1A POLR1B POLR1C POLR1E POLR1F POLR1G POLR2E POM121 POP1 POTEKP
PPAN PPIA PPIB PPM1A PPM1B PPP1CA PPP1CB PPP1CC PPP1R12A PPP1R9B PPP2R1A PPP2R3A PPP3CA PPP3R1 PPP6R3 PPRC1 PRDX1 PRDX3 PRDX4 PRDX6 PREPL PRKCA PRKCD PRKCI PRKDC
PRKRA PRMT1 PRMT5 PROSER2 PRP4K PRPF3 PRPF31 PRPF6 PRPH PRPS2 PRRC2C PSIP1 PSMA1 PSMA2 PSMA3 PSMA4 PSMA5 PSMA6 PSMA7 PSMB1 PSMB2 PSMB3 PSMB5 PSMB6 PSMB7
PSMC6 PSMD1 PSMD11 PSMD12 PSMD2 PSMD5 PSMD6 PSMD7 PSTPIP2 PTBP1 PTCD3 PTCH2 PTER PTGS2 PTMA PTP4A3 PTPN11 PTPN12 PTPN23 PURA PURB PWP1 PYCR1 PYGB QDPR
RAB10 RAB11A RAB11B RAB11FIP5 RAB13 RAB14 RAB1A RAB35 RAB3C RAB5B RAB5C RAB7A RAB8A RAC1 RAC2 RACGAP1 RACK1 RAD17 RAI14 RALY RAN RANBP2 RANBP9 RANGAP1 RB1
RBBP4 RBBP7 RBM10 RBM14 RBM25 RBM28 RBM39 RBM43 RBM47 RBMX RBMXL2 RBSN RCC2 RCN2 RDX RFC1 RFC2 RFC3 RFC4 RGPD6 RGS3 RGS7 RHOQ RHOT1 RHOT2
RIMS2 RIPK3 RMDN3 RNH1 RO60 ROCK1 RPA1 RPA2 RPA3 RPF2 RPL10 RPL10A RPL11 RPL12 RPL13 RPL13A RPL13AP3 RPL14 RPL15 RPL17 RPL18 RPL18A RPL19 RPL21 RPL22
RPL23 RPL23A RPL24 RPL26 RPL27 RPL27A RPL28 RPL29 RPL3 RPL30 RPL31 RPL32 RPL35 RPL35A RPL36 RPL36A RPL36AL RPL37A RPL3L RPL4 RPL5 RPL6 RPL7 RPL7A RPL8
RPLP0 RPLP0P6 RPLP1 RPLP2 RPN1 RPN2 RPS11 RPS12 RPS13 RPS14 RPS15A RPS16 RPS17 RPS18 RPS19 RPS2 RPS20 RPS23 RPS24 RPS25 RPS26 RPS27 RPS27L RPS28 RPS3
RPS3A RPS4X RPS4Y1 RPS5 RPS6 RPS7 RPS8 RPS9 RPSA RRBP1 RRN3 RRP1 RRP12 RRP1B RSL1D1 RSRC2 RSU1 RTCB RUVBL1 RUVBL2 S100A6 S100A7 S100A8 S100A9 SAFB2
SAG SAMHD1 SAP18 SCD SCIN SCN1A SCP2 SCYL2 SDAD1 SDC3 SDHA SEC16A SEC23A SEC61A1 SEC61B SEMG2 SENP3 SEPTIN2 SEPTIN7 SEPTIN9 SERBP1 SERPINA1 SERPINB1 SERPINB4 SERPINB5
SERPINB6 SERPINH1 SET SF3A1 SF3B1 SF3B2 SF3B3 SFMBT1 SFN SFPQ SFXN1 SGPL1 SGTA SH3BGRL2 SHC1 SHMT2 SHOC2 SHROOM3 SIN3A SIPA1L1 SIPA1L2 SIRT7 SKP1 SLC16A3 SLC25A1
SLC25A10 SLC25A11 SLC25A13 SLC25A22 SLC25A3 SLC25A4 SLC25A5 SLC25A6 SLC27A4 SLC2A1 SLC5A3 SLC7A6 SLFN5 SLX4 SLX4IP SMAP1 SMARCA1 SMARCA5 SMARCC2 SMC1A SMG1 SMN2 SMPD4 SMTN SMU1
SND1 SNRPD1 SNRPD2 SNRPF SNTB2 SNW1 SNX2 SOS1 SP1 SPATA24 SPECC1 SPECC1L SPIN1 SPIN3 SPINDOC SPOUT1 SPRR1B SPTA1 SPTAN1 SPTBN1 SPTBN2 SPTLC1 SQOR SQSTM1 SRP14
SRP68 SRP72 SRP9 SRPK1 SRPK2 SRRM1 SRRM2 SRSF1 SRSF10 SRSF2 SRSF3 SRSF5 SRSF6 SRSF7 SSBP1 SSR1 SSR4 ST13P4 ST6GAL2 STARD10 STAT1 STAT3 STAU1 STK31 STK38
STK38L STRN3 STT3A STT3B STXBP1 STXBP5 SUMO1 SUMO2 SUN2 SUPT16H SURF6 SUZ12 SVIL SVOPL SYN2 SYNCRIP SYNGAP1 SYNPO SYTL4 TAB1 TAF15 TAGLN2 TALDO1 TAOK2 TBL2
TCERG1 TCF7L2 TCOF1 TECR TEX10 TF TFRC TGM3 THBS1 THEM6 THOC1 THOC6 THRAP3 TIMM44 TIMM50 TKFC TLN1 TMEM33 TMOD3 TMPO TNPO1 TNXB TOGARAM1 TOP1 TOP2A
TOP2B TOR1AIP1 TP53 TP53I3 TPI1 TPM1 TPM2 TPM3 TPT1 TRAP1 TRIM21 TRIM23 TRIM24 TRIM28 TRIP12 TRPV4 TRRAP TTC21B TTC39B TTC7A TTN TUBA1A TUBA1B TUBA1C TUBA3C
TUBA4A TUBA4B TUBA8 TUBB TUBB2A TUBB3 TUBB4A TUBB4B TUBB6 TUBB8 TUBG1 TUFM TWF2 U2AF2 U2SURP UACA UBA1 UBA52 UBAP2L UBASH3B UBB UBC UBD UBE2K UBE2O
UBE2Q2 UBE2V1 UBE3B UBE3C UBN1 UBQLN1 UBR3 UBR5 UBTF UBXN1 UCHL1 UCHL3 UGDH UNC45A UPF1 USP20 USP24 USP39 USP9X USP9Y UTP18 UTP3 VAC14 VAMP2 VAPA
VAPB VAV2 VAV3 VCP VIM VMAC VPS13D VPS35 VPS41 VPS4A VSNL1 WASF1 WASF2 WDR1 WDR11 WDR18 WDR26 WDR36 WDR43 WDR5 WDR6 WDR62 WDR77 WEE1 WNK4
WRAP73 WRN XPO1 XPO5 XPO7 XPOT XRCC5 XRCC6 XRN2 YBX1 YBX3 YES1 YME1L1 YTHDF2 YWHAB YWHAE YWHAG YWHAH YWHAQ YWHAZ ZBED4 ZC3H11A ZC3H18 ZC3HAV1 ZFP91
ZFR ZNF148 ZNF185 ZNF300 ZNF512B ZNF638 ZNF770 ZRANB2 ZSWIM9 ZW10 ZYX

Link: http://www.ncbi.nlm.nih.gov/gene/4641
